viable (part 1 of 28)
Candida albicans SC5314, Candida Genome Database phenotype annotations

The ability to grow under standard growth conditions. For S. cerevisiae, this means that visible colonies are formed from single cells on complete glucose medium (YPD) plates at 30 deg C under normal atmospheric conditions.

Identifier: APO:0000113
Parent terms: is a essentiality
Child terms with annotated genes: viable (caspofungin) (8); viable (L-lysine) (1); viable (fluconazole) (1); viable (adenine) (1)
Aspect: observable

Genes whose perturbation gives this phenotype (5641):
- CAALFM_CR01410CA: null, haploid, large-scale survey, synthetic complete medium (SDC), 30 deg PMID:30377286; null, homozygous diploid, classical genetics PMID:21414038
- MYO1: null, haploid, large-scale survey, synthetic complete medium (SDC), 30 deg PMID:30377286; null, heterozygous diploid, large-scale survey PMID:17604452
- SMM1: null, haploid, large-scale survey, synthetic complete medium (SDC), 30 deg PMID:30377286; null, heterozygous diploid, large-scale survey PMID:17604452
- CAALFM_C108860CA: null, haploid, large-scale survey, synthetic complete medium (SDC), 30 deg PMID:30377286; null, heterozygous diploid, large-scale survey PMID:17604452; null, homozygous diploid, systematic mutation set PMID:20543849
- CAALFM_CR08190WA: repressible, homozygous diploid, large-scale survey, under repressive conditions PMID:34764269; null, haploid, large-scale survey, synthetic complete medium (SDC), 30 deg PMID:30377286
- CAALFM_C112060CA: null, haploid, large-scale survey, synthetic complete medium (SDC), 30 deg PMID:30377286
- YBH3: null, haploid, large-scale survey, synthetic complete medium (SDC), 30 deg PMID:30377286; null, homozygous diploid, classical genetics PMID:35534671; null, heterozygous diploid, large-scale survey PMID:17604452
- MSU1 (Msu1p): null, homozygous diploid, classical genetics PMID:34229573; null, haploid, large-scale survey, synthetic complete medium (SDC), 30 deg PMID:30377286
- CAALFM_CR09610CA: null, haploid, large-scale survey, synthetic complete medium (SDC), 30 deg PMID:30377286
- CAALFM_C502920WA: null, homozygous diploid, classical genetics PMID:19289605; null, haploid, large-scale survey, synthetic complete medium (SDC), 30 deg PMID:30377286; null, heterozygous diploid, large-scale survey PMID:17604452
- HOF1: null, homozygous diploid, systematic mutation set PMID:14663094; null, haploid, large-scale survey, synthetic complete medium (SDC), 30 deg PMID:30377286
- STR2 (cystathionine gamma-synthase): null, haploid, large-scale survey, synthetic complete medium (SDC), 30 deg PMID:30377286; null, heterozygous diploid, large-scale survey PMID:17604452; null, homozygous diploid, systematic mutation set PMID:14663094
- CAALFM_C701130CA: null, haploid, large-scale survey, synthetic complete medium (SDC), 30 deg PMID:30377286
- PFK26: null, haploid, large-scale survey, synthetic complete medium (SDC), 30 deg PMID:30377286; null, heterozygous diploid, large-scale survey PMID:17604452
- PUF3: null, heterozygous diploid, large-scale survey PMID:17604452; null, haploid, large-scale survey, synthetic complete medium (SDC), 30 deg PMID:30377286; null, homozygous diploid, classical genetics PMID:26474309; 1 more
- CAALFM_C406220CA: null, haploid, large-scale survey, synthetic complete medium (SDC), 30 deg PMID:30377286
- JAB1: null, haploid, large-scale survey, synthetic complete medium (SDC), 30 deg PMID:30377286; null, homozygous diploid, classical genetics PMID:22080453
- CAALFM_C306150WA: null, homozygous diploid, systematic mutation set PMID:20543849; null, haploid, large-scale survey, synthetic complete medium (SDC), 30 deg PMID:30377286
- CAALFM_C603110CA: repressible, homozygous diploid, large-scale survey, under repressive conditions PMID:34764269
- CAALFM_C701670WA: null, heterozygous diploid, large-scale survey PMID:17604452; null, haploid, large-scale survey, synthetic complete medium (SDC), 30 deg PMID:30377286
- DUG3: null, heterozygous diploid, large-scale survey PMID:17604452; null, haploid, large-scale survey, synthetic complete medium (SDC), 30 deg PMID:30377286
- CAALFM_C600240CA: null, haploid, large-scale survey, synthetic complete medium (SDC), 30 deg PMID:30377286
- CAALFM_C201240CA: null, heterozygous diploid, large-scale survey PMID:17604452; null, haploid, large-scale survey, synthetic complete medium (SDC), 30 deg PMID:30377286
- HMI1 (ATP-dependent 3'-5' DNA helicase): null, heterozygous diploid, large-scale survey PMID:17604452; null, homozygous diploid, classical genetics PMID:17311590; null, haploid, large-scale survey, synthetic complete medium (SDC), 30 deg PMID:30377286
- C1_09040C_A: null, heterozygous diploid, large-scale survey PMID:17604452
- CAALFM_C400950CA: null, heterozygous diploid, large-scale survey PMID:17604452; null, haploid, large-scale survey, synthetic complete medium (SDC), 30 deg PMID:30377286
- CAALFM_C601130WA (uncharacterized protein): null, haploid, large-scale survey, synthetic complete medium (SDC), 30 deg PMID:30377286
- CAALFM_CR07700WA: null, haploid, large-scale survey, synthetic complete medium (SDC), 30 deg PMID:30377286
- CAALFM_C305020WA: null, haploid, large-scale survey, synthetic complete medium (SDC), 30 deg PMID:30377286; null, heterozygous diploid, large-scale survey PMID:17604452
- SMD1: null, heterozygous diploid, large-scale survey PMID:17604452
- BIO5: null, haploid, large-scale survey, synthetic complete medium (SDC), 30 deg PMID:30377286
- CAALFM_C603820CA: null, heterozygous diploid, large-scale survey PMID:17604452; null, haploid, large-scale survey, synthetic complete medium (SDC), 30 deg PMID:30377286
- CAALFM_CR01790CA: null, haploid, large-scale survey, synthetic complete medium (SDC), 30 deg PMID:30377286
- SEC3: null, homozygous diploid, classical genetics PMID:17504812; null, haploid, large-scale survey, synthetic complete medium (SDC), 30 deg PMID:30377286
- PMT1: null, homozygous diploid, classical genetics PMID:9694829; null, homozygous diploid, classical genetics PMID:10809683; null, haploid, large-scale survey, synthetic complete medium (SDC), 30 deg PMID:30377286; 2 more
- CAALFM_C504030WA: repressible, homozygous diploid, large-scale survey, under repressive conditions PMID:34764269; null, homozygous diploid, classical genetics PMID:31239372; null, homozygous diploid, classical genetics PMID:21414038
- YNK1: null, haploid, large-scale survey, synthetic complete medium (SDC), 30 deg PMID:30377286; null, heterozygous diploid, large-scale survey PMID:17604452
- AGM1: null, heterozygous diploid, large-scale survey PMID:17604452
- FGR41: null, haploid, large-scale survey, synthetic complete medium (SDC), 30 deg PMID:30377286
- CAALFM_C303340CA: null, haploid, large-scale survey, synthetic complete medium (SDC), 30 deg PMID:30377286
- CAALFM_C209480WA: null, haploid, large-scale survey, synthetic complete medium (SDC), 30 deg PMID:30377286
- ERG12: null, heterozygous diploid, large-scale survey PMID:17604452
- SHB17: null, haploid, large-scale survey, synthetic complete medium (SDC), 30 deg PMID:30377286
- VPS27: null, homozygous diploid, classical genetics PMID:20581294; null, haploid, large-scale survey, synthetic complete medium (SDC), 30 deg PMID:30377286; null, heterozygous diploid, large-scale survey PMID:17604452
- CAALFM_CR01070WA: null, haploid, large-scale survey, synthetic complete medium (SDC), 30 deg PMID:30377286
- CAALFM_C403040WA: null, heterozygous diploid, large-scale survey PMID:17604452
- CAALFM_C302660WA (uncharacterized protein): null, haploid, large-scale survey, synthetic complete medium (SDC), 30 deg PMID:30377286
- BUB3: null, heterozygous diploid, large-scale survey PMID:17604452; null, haploid, large-scale survey, synthetic complete medium (SDC), 30 deg PMID:30377286
- CAALFM_C109220WA: null, haploid, large-scale survey, synthetic complete medium (SDC), 30 deg PMID:30377286; null, heterozygous diploid, large-scale survey PMID:17604452
- RAD10: null, heterozygous diploid, large-scale survey PMID:17604452; null, homozygous diploid, classical genetics PMID:18667577; null, haploid, large-scale survey, synthetic complete medium (SDC), 30 deg PMID:30377286
- IFR1: null, haploid, large-scale survey, synthetic complete medium (SDC), 30 deg PMID:30377286
- CAALFM_C209250WA (uncharacterized protein): null, haploid, large-scale survey, synthetic complete medium (SDC), 30 deg PMID:30377286
- TOP1: null, homozygous diploid, classical genetics PMID:37080389; null, heterozygous diploid, classical genetics PMID:9043115
- RPN11: null, heterozygous diploid, large-scale survey PMID:17604452
- CAALFM_C403170WA: repressible, homozygous diploid, large-scale survey, under repressive conditions PMID:34764269
- CAALFM_C403490CA (uncharacterized protein): null, haploid, large-scale survey, synthetic complete medium (SDC), 30 deg PMID:30377286
- MSM1: null, heterozygous diploid, large-scale survey PMID:17604452
- SLD1: null, homozygous diploid, classical genetics PMID:19047747; null, heterozygous diploid, large-scale survey PMID:17604452; null, homozygous diploid, systematic mutation set PMID:20543849; 1 more
- CAALFM_C403150WA: null, heterozygous diploid, large-scale survey PMID:17604452
- BUD31: null, haploid, large-scale survey, synthetic complete medium (SDC), 30 deg PMID:30377286; repressible, heterozygous diploid, large-scale survey PMID:38980041; null, heterozygous diploid, large-scale survey PMID:17604452
- CAALFM_C601920CA: null, heterozygous diploid, large-scale survey PMID:17604452
- CAALFM_CR03300CA (uncharacterized protein): null, heterozygous diploid, large-scale survey PMID:17604452; null, haploid, large-scale survey, synthetic complete medium (SDC), 30 deg PMID:30377286
- MRPL3: null, heterozygous diploid, large-scale survey PMID:17604452
- CAALFM_CR04230WA: null, heterozygous diploid, large-scale survey PMID:17604452; null, haploid, large-scale survey, synthetic complete medium (SDC), 30 deg PMID:30377286
- C2_09210W_A: repressible, homozygous diploid, large-scale survey, under repressive conditions PMID:34764269
- VPS41: null, heterozygous diploid, classical genetics, heterozygous transposon insertion PMID:12773383; null, haploid, large-scale survey, synthetic complete medium (SDC), 30 deg PMID:30377286
- ALA1: null, heterozygous diploid, large-scale survey PMID:17604452
- CAALFM_C208100WA: null, haploid, large-scale survey, synthetic complete medium (SDC), 30 deg PMID:30377286; null, heterozygous diploid, large-scale survey PMID:17604452; null, homozygous diploid, classical genetics PMID:23620174
- AHR1: null, homozygous diploid, classical genetics PMID:22073120; null, homozygous diploid, classical genetics PMID:27872238; null, haploid, large-scale survey, synthetic complete medium (SDC), 30 deg PMID:30377286; 3 more
- CAALFM_C405260WA: null, haploid, large-scale survey, synthetic complete medium (SDC), 30 deg PMID:30377286
- CAALFM_C405900CA: null, homozygous diploid, classical genetics PMID:17873081; null, haploid, large-scale survey, synthetic complete medium (SDC), 30 deg PMID:30377286
- SPO1: null, haploid, large-scale survey, synthetic complete medium (SDC), 30 deg PMID:30377286; null, heterozygous diploid, large-scale survey PMID:17604452
- CAALFM_C504690CA: null, haploid, large-scale survey, synthetic complete medium (SDC), 30 deg PMID:30377286
- MCD1 (kleisin alpha): null, heterozygous diploid, large-scale survey PMID:17604452
- CAALFM_C503800WA: null, haploid, large-scale survey, synthetic complete medium (SDC), 30 deg PMID:30377286
- CAALFM_C301430WA: null, haploid, large-scale survey, synthetic complete medium (SDC), 30 deg PMID:30377286
- EAF3: null, homozygous diploid, systematic mutation set PMID:14663094; null, haploid, large-scale survey, synthetic complete medium (SDC), 30 deg PMID:30377286
- CAALFM_C112690CA: repressible, homozygous diploid, large-scale survey, under repressive conditions PMID:34764269
- TPK2: null, heterozygous diploid, classical genetics PMID:12553943; overexpression, heterozygous diploid, classical genetics; repressible, heterozygous diploid, large-scale survey, one allele is deleted and the other is placed under repressible Tet promoter PMID:14507372; 4 more
- CAALFM_C205810WA: null, haploid, large-scale survey, synthetic complete medium (SDC), 30 deg PMID:30377286
- CAALFM_C604230WA: repressible, homozygous diploid, large-scale survey, under repressive conditions PMID:34764269; null, haploid, large-scale survey, synthetic complete medium (SDC), 30 deg PMID:30377286
- CAALFM_C201190CA: null, haploid, large-scale survey, synthetic complete medium (SDC), 30 deg PMID:30377286
- CAALFM_C114470WA: null, haploid, large-scale survey, synthetic complete medium (SDC), 30 deg PMID:30377286; null, heterozygous diploid, large-scale survey PMID:17604452
- CAALFM_C504480CA: null, haploid, large-scale survey, synthetic complete medium (SDC), 30 deg PMID:30377286
- RRP8: null, heterozygous diploid, large-scale survey PMID:17604452; null, haploid, large-scale survey, synthetic complete medium (SDC), 30 deg PMID:30377286
- MED9: null, haploid, large-scale survey, synthetic complete medium (SDC), 30 deg PMID:30377286; repressible, homozygous diploid, large-scale survey, under repressive conditions PMID:34764269
- SGA1: null, haploid, large-scale survey, synthetic complete medium (SDC), 30 deg PMID:30377286; null, homozygous diploid, classical genetics PMID:36840583
- HGT14: null, heterozygous diploid, large-scale survey PMID:17604452; null, haploid, large-scale survey, synthetic complete medium (SDC), 30 deg PMID:30377286
- C4_03420C_A: null, heterozygous diploid, large-scale survey PMID:17604452
- CAALFM_C503780CA: null, haploid, large-scale survey, synthetic complete medium (SDC), 30 deg PMID:30377286
- CDC60: null, heterozygous diploid, large-scale survey PMID:17604452
- CAALFM_CR08920WA: null, haploid, large-scale survey, synthetic complete medium (SDC), 30 deg PMID:30377286; null, heterozygous diploid, large-scale survey PMID:17604452; null, homozygous diploid, systematic mutation set PMID:20543849
- CAALFM_C503150WA: null, heterozygous diploid, large-scale survey PMID:17604452; null, haploid, large-scale survey, synthetic complete medium (SDC), 30 deg PMID:30377286
- CUB1: null, haploid, large-scale survey, synthetic complete medium (SDC), 30 deg PMID:30377286; null, heterozygous diploid, large-scale survey PMID:17604452
- NUP: null, heterozygous diploid, large-scale survey PMID:17604452; null, haploid, large-scale survey, synthetic complete medium (SDC), 30 deg PMID:30377286
- ARP5: null, heterozygous diploid, large-scale survey PMID:17604452
- CAALFM_C404810CA: null, heterozygous diploid, large-scale survey PMID:17604452; null, haploid, large-scale survey, synthetic complete medium (SDC), 30 deg PMID:30377286
- CAALFM_C300470WA: null, heterozygous diploid, large-scale survey PMID:17604452; null, haploid, large-scale survey, synthetic complete medium (SDC), 30 deg PMID:30377286
- HSH49: null, heterozygous diploid, large-scale survey PMID:17604452; repressible, heterozygous diploid, large-scale survey PMID:38980041; repressible, homozygous diploid, large-scale survey, under repressive conditions PMID:34764269
- CAALFM_C603880WA: null, haploid, large-scale survey, synthetic complete medium (SDC), 30 deg PMID:30377286; null, heterozygous diploid, large-scale survey PMID:17604452
- NTG1: null, homozygous diploid, classical genetics PMID:18667577; null, heterozygous diploid, large-scale survey PMID:17604452; null, haploid, large-scale survey, synthetic complete medium (SDC), 30 deg PMID:30377286
- SRX1: null, haploid, large-scale survey, synthetic complete medium (SDC), 30 deg PMID:30377286
- GAP4: null, haploid, large-scale survey, synthetic complete medium (SDC), 30 deg PMID:30377286; null, homozygous diploid, classical genetics PMID:28028545
- SEO1: null, haploid, large-scale survey, synthetic complete medium (SDC), 30 deg PMID:30377286; null, heterozygous diploid, large-scale survey PMID:17604452
- SSU81: null, homozygous diploid, systematic mutation set PMID:20543849; null, heterozygous diploid, large-scale survey PMID:17604452; null, haploid, large-scale survey, synthetic complete medium (SDC), 30 deg PMID:30377286; 2 more
- RPL29: null, haploid, large-scale survey, synthetic complete medium (SDC), 30 deg PMID:30377286
- ACO2: null, heterozygous diploid, large-scale survey PMID:17604452; null, haploid, large-scale survey, synthetic complete medium (SDC), 30 deg PMID:30377286
- CAALFM_C203830WA: null, haploid, large-scale survey, synthetic complete medium (SDC), 30 deg PMID:30377286; null, heterozygous diploid, large-scale survey PMID:17604452
- CAALFM_CR04150WA: null, haploid, large-scale survey, synthetic complete medium (SDC), 30 deg PMID:30377286
- GCA1: null, heterozygous diploid, large-scale survey PMID:17604452; null, homozygous diploid, classical genetics PMID:27189368
- HAP43: null, homozygous diploid, classical genetics PMID:18503007; null, haploid, large-scale survey, synthetic complete medium (SDC), 30 deg PMID:30377286; null, heterozygous diploid, large-scale survey PMID:17604452; 1 more
- OPY2: null, haploid, large-scale survey, synthetic complete medium (SDC), 30 deg PMID:30377286; null, homozygous diploid, classical genetics PMID:23149115
- CAALFM_C206780CA: null, haploid, large-scale survey, synthetic complete medium (SDC), 30 deg PMID:30377286
- FGR18: null, haploid, large-scale survey, synthetic complete medium (SDC), 30 deg PMID:30377286; repressible, homozygous diploid, large-scale survey, under repressive conditions PMID:34764269
- ISW1: null, haploid, large-scale survey, synthetic complete medium (SDC), 30 deg PMID:30377286
- FESUR1: null, heterozygous diploid, large-scale survey PMID:17604452; null, haploid, large-scale survey, synthetic complete medium (SDC), 30 deg PMID:30377286
- CAALFM_C109280WA (uncharacterized protein): null, heterozygous diploid, large-scale survey PMID:17604452; null, haploid, large-scale survey, synthetic complete medium (SDC), 30 deg PMID:30377286; repressible, homozygous diploid, large-scale survey, under repressive conditions PMID:34764269
- AIF1: null, homozygous diploid, classical genetics PMID:28357223
- CAALFM_C500040CA: null, heterozygous diploid, large-scale survey PMID:17604452
- NRI1: null, homozygous diploid, classical genetics PMID:41910180
- MIH1: null, haploid, large-scale survey, synthetic complete medium (SDC), 30 deg PMID:30377286; null, heterozygous diploid, large-scale survey PMID:17604452; null, homozygous diploid, classical genetics PMID:18708562
- EIF4E: overexpression, heterozygous diploid, classical genetics, no apparent phenotype PMID:16212935; null, heterozygous diploid, large-scale survey PMID:17604452
- CAALFM_C111580WA: repressible, homozygous diploid, large-scale survey, under repressive conditions PMID:34764269; null, haploid, large-scale survey, synthetic complete medium (SDC), 30 deg PMID:30377286; null, homozygous diploid, systematic mutation set PMID:20543849
- DBF2 (serine/threonine-protein kinase): repressible, homozygous diploid, large-scale survey, under repressive conditions PMID:34764269
- CAALFM_C208200WA (uncharacterized protein): null, haploid, large-scale survey, synthetic complete medium (SDC), 30 deg PMID:30377286
- CAALFM_C205900WA (SUMO ligase): null, haploid, large-scale survey, synthetic complete medium (SDC), 30 deg PMID:30377286
- RPL7: null, heterozygous diploid, large-scale survey PMID:17604452
- CAALFM_C305010CA: null, haploid, large-scale survey, synthetic complete medium (SDC), 30 deg PMID:30377286; null, heterozygous diploid, large-scale survey PMID:17604452
- ACP12: null, heterozygous diploid, large-scale survey PMID:17604452
- CAALFM_C700420CA: null, haploid, large-scale survey, synthetic complete medium (SDC), 30 deg PMID:30377286
- URA2: null, haploid, large-scale survey, synthetic complete medium (SDC), 30 deg PMID:30377286
- CAALFM_C403580WA: null, haploid, large-scale survey, synthetic complete medium (SDC), 30 deg PMID:30377286
- CAALFM_C200900WA: null, haploid, large-scale survey, synthetic complete medium (SDC), 30 deg PMID:30377286
- GRX7: repressible, homozygous diploid, large-scale survey, under repressive conditions PMID:34764269; null, haploid, large-scale survey, synthetic complete medium (SDC), 30 deg PMID:30377286; null, heterozygous diploid, large-scale survey PMID:17604452
- CAALFM_C703850WA: null, heterozygous diploid, large-scale survey PMID:17604452
- CAALFM_CR03560WA: null, haploid, large-scale survey, synthetic complete medium (SDC), 30 deg PMID:30377286
- HYM1: null, homozygous diploid, classical genetics, URA3-blaster technique PMID:18843050; null, heterozygous diploid, classical genetics, URA3-blaster technique PMID:18843050; null, heterozygous diploid, large-scale survey PMID:17604452
- DIP5: null, heterozygous diploid, large-scale survey PMID:17604452; null, haploid, large-scale survey, synthetic complete medium (SDC), 30 deg PMID:30377286
- CAALFM_CR02890CA: null, heterozygous diploid, large-scale survey PMID:17604452
- NOC2: null, heterozygous diploid, classical genetics, heterozygous transposon insertion PMID:12773383; null, heterozygous diploid, large-scale survey PMID:17604452
- PSP2: null, homozygous diploid, classical genetics PMID:38132782; null, haploid, large-scale survey, synthetic complete medium (SDC), 30 deg PMID:30377286
- LSM5: repressible, heterozygous diploid, large-scale survey PMID:38980041; null, heterozygous diploid, large-scale survey PMID:17604452
- RFC5: null, heterozygous diploid, large-scale survey PMID:17604452
- CAALFM_C704280CA: null, haploid, large-scale survey, synthetic complete medium (SDC), 30 deg PMID:30377286; null, heterozygous diploid, large-scale survey PMID:17604452
- CAALFM_C101820CA: null, heterozygous diploid, large-scale survey PMID:17604452
- CAALFM_CR01950WA: null, heterozygous diploid, large-scale survey PMID:17604452
- RPL18: null, heterozygous diploid, large-scale survey PMID:17604452
- UGT51C1: null, haploid, large-scale survey, synthetic complete medium (SDC), 30 deg PMID:30377286
- CAALFM_C603210CA: null, heterozygous diploid, large-scale survey PMID:17604452
- CAALFM_C704160WA (uncharacterized protein): null, haploid, large-scale survey, synthetic complete medium (SDC), 30 deg PMID:30377286; null, heterozygous diploid, large-scale survey PMID:17604452
- CAALFM_CR08620CA: null, haploid, large-scale survey, synthetic complete medium (SDC), 30 deg PMID:30377286
- ATP2: null, homozygous diploid, classical genetics PMID:29875745
- LHS1: null, haploid, large-scale survey, synthetic complete medium (SDC), 30 deg PMID:30377286; repressible, homozygous diploid, large-scale survey, under repressive conditions PMID:34764269; null, heterozygous diploid, large-scale survey PMID:17604452
- SPT10: null, haploid, large-scale survey, synthetic complete medium (SDC), 30 deg PMID:30377286; null, homozygous diploid, classical genetics PMID:19555456
- CAALFM_C104090CA: null, homozygous diploid, systematic mutation set PMID:20543849; null, haploid, large-scale survey, synthetic complete medium (SDC), 30 deg PMID:30377286; repressible, homozygous diploid, large-scale survey, under repressive conditions PMID:34764269
- HAP3: null, heterozygous diploid, large-scale survey PMID:17604452; null, homozygous diploid, classical genetics PMID:17880264; null, haploid, large-scale survey, synthetic complete medium (SDC), 30 deg PMID:30377286
- FAA2: null, haploid, large-scale survey, synthetic complete medium (SDC), 30 deg PMID:30377286
- GIG1: null, homozygous diploid, classical genetics PMID:20675577; null, homozygous diploid, classical genetics PMID:37365160; null, heterozygous diploid, large-scale survey PMID:17604452; 1 more
- CAALFM_C306140WA: null, heterozygous diploid, large-scale survey PMID:17604452; null, haploid, large-scale survey, synthetic complete medium (SDC), 30 deg PMID:30377286
- CAALFM_C204300CA: null, haploid, large-scale survey, synthetic complete medium (SDC), 30 deg PMID:30377286
- DSE1: null, haploid, large-scale survey, synthetic complete medium (SDC), 30 deg PMID:30377286
- CAALFM_C100580WA: null, haploid, large-scale survey, synthetic complete medium (SDC), 30 deg PMID:30377286
- CAALFM_C209670CA: null, heterozygous diploid, large-scale survey PMID:17604452
- CAALFM_C601360WA: null, haploid, large-scale survey, synthetic complete medium (SDC), 30 deg PMID:30377286
- UME6: repressible, homozygous diploid, large-scale survey, under repressive conditions PMID:34764269; null, homozygous diploid, classical genetics PMID:18216277; null, haploid, large-scale survey, synthetic complete medium (SDC), 30 deg PMID:30377286; 1 more
- HCR1: repressible, homozygous diploid, large-scale survey, under repressive conditions PMID:34764269
- CAALFM_C106910CA: null, haploid, large-scale survey, synthetic complete medium (SDC), 30 deg PMID:30377286
- DEM1: repressible, homozygous diploid, large-scale survey, under repressive conditions PMID:34764269; null, heterozygous diploid, large-scale survey PMID:17604452; null, haploid, large-scale survey, synthetic complete medium (SDC), 30 deg PMID:30377286
- CAALFM_C700850WA: null, haploid, large-scale survey, synthetic complete medium (SDC), 30 deg PMID:30377286
- LSM1: null, haploid, large-scale survey, synthetic complete medium (SDC), 30 deg PMID:30377286; null, heterozygous diploid, large-scale survey PMID:17604452
- EBP1: null, haploid, large-scale survey, synthetic complete medium (SDC), 30 deg PMID:30377286; null, heterozygous diploid, large-scale survey PMID:17604452; null, homozygous diploid, classical genetics PMID:14968428
- NOG2: null, heterozygous diploid, large-scale survey PMID:17604452
- APL2 (Apl2p): null, heterozygous diploid, large-scale survey PMID:17604452
- CAALFM_C100320WA: null, heterozygous diploid, large-scale survey PMID:17604452; null, haploid, large-scale survey, synthetic complete medium (SDC), 30 deg PMID:30377286
- BBC1: null, homozygous diploid, classical genetics PMID:20402797; null, haploid, large-scale survey, synthetic complete medium (SDC), 30 deg PMID:30377286; null, heterozygous diploid, large-scale survey PMID:17604452
- ECM1: null, heterozygous diploid, large-scale survey PMID:17604452; null, haploid, large-scale survey, synthetic complete medium (SDC), 30 deg PMID:30377286; repressible, homozygous diploid, large-scale survey, under repressive conditions PMID:34764269
- CAALFM_C109930WA (uncharacterized protein): null, haploid, large-scale survey, synthetic complete medium (SDC), 30 deg PMID:30377286
- CAALFM_C702080WA: null, haploid, large-scale survey, synthetic complete medium (SDC), 30 deg PMID:30377286
- PAL1: null, homozygous diploid, classical genetics PMID:37998902; null, haploid, large-scale survey, synthetic complete medium (SDC), 30 deg PMID:30377286
- CAALFM_C501040WA: null, haploid, large-scale survey, synthetic complete medium (SDC), 30 deg PMID:30377286
- CAALFM_C501610WA: null, heterozygous diploid, large-scale survey PMID:17604452
- KCH1: null, haploid, large-scale survey, synthetic complete medium (SDC), 30 deg PMID:30377286; null, haploid, classical genetics PMID:24142703
- CAALFM_C305320WA: null, haploid, large-scale survey, synthetic complete medium (SDC), 30 deg PMID:30377286
- CAALFM_C113290WA: null, haploid, large-scale survey, synthetic complete medium (SDC), 30 deg PMID:30377286; repressible, homozygous diploid, large-scale survey, under repressive conditions PMID:34764269
- GGA2: null, haploid, large-scale survey, synthetic complete medium (SDC), 30 deg PMID:30377286; null, heterozygous diploid, large-scale survey PMID:17604452
- CAALFM_CR04710WA: null, haploid, large-scale survey, synthetic complete medium (SDC), 30 deg PMID:30377286
- CAALFM_CR09230CA: null, haploid, large-scale survey, synthetic complete medium (SDC), 30 deg PMID:30377286
- CAALFM_CR05140WA: null, heterozygous diploid, large-scale survey PMID:17604452
- SDH12: null, haploid, large-scale survey, synthetic complete medium (SDC), 30 deg PMID:30377286
- CTA6: null, haploid, large-scale survey, synthetic complete medium (SDC), 30 deg PMID:30377286; repressible, homozygous diploid, large-scale survey, under repressive conditions PMID:34764269
- ADE8: null, heterozygous diploid, classical genetics PMID:20082641; null, heterozygous diploid, large-scale survey PMID:17604452; null, homozygous diploid, classical genetics PMID:20082641
- IFH1: null, heterozygous diploid, large-scale survey PMID:17604452; null, haploid, large-scale survey, synthetic complete medium (SDC), 30 deg PMID:30377286
- CAALFM_C207040WA: null, heterozygous diploid, large-scale survey PMID:17604452; null, homozygous diploid, systematic mutation set PMID:15964282
- CDC19: null, homozygous diploid, systematic mutation set PMID:20543849; null, heterozygous diploid, large-scale survey PMID:17604452; null, heterozygous diploid, classical genetics, heterozygous transposon insertion PMID:12773383
- CAALFM_C307120WA: null, haploid, large-scale survey, synthetic complete medium (SDC), 30 deg PMID:30377286
- CAALFM_C401470WA: null, haploid, large-scale survey, synthetic complete medium (SDC), 30 deg PMID:30377286; repressible, homozygous diploid, large-scale survey, under repressive conditions PMID:34764269
- CAALFM_C405790WA: null, haploid, large-scale survey, synthetic complete medium (SDC), 30 deg PMID:30377286
- CAALFM_C107920WA: null, haploid, large-scale survey, synthetic complete medium (SDC), 30 deg PMID:30377286
- RIB3: null, heterozygous diploid, large-scale survey PMID:17604452
- BUL4: null, haploid, large-scale survey, synthetic complete medium (SDC), 30 deg PMID:30377286
- QCR9: null, haploid, large-scale survey, synthetic complete medium (SDC), 30 deg PMID:30377286; null, homozygous diploid, classical genetics PMID:36923588
- RAD23: null, haploid, large-scale survey, synthetic complete medium (SDC), 30 deg PMID:30377286; null, heterozygous diploid, large-scale survey PMID:17604452; null, homozygous diploid, classical genetics PMID:32075883
- NCS2: null, homozygous diploid, classical genetics PMID:37462076
- HEM3: null, homozygous diploid, classical genetics PMID:2671651; null, heterozygous diploid, large-scale survey PMID:17604452
- CAP4: null, haploid, large-scale survey, synthetic complete medium (SDC), 30 deg PMID:30377286
- CAALFM_C104270CA: null, heterozygous diploid, large-scale survey PMID:17604452; null, haploid, large-scale survey, synthetic complete medium (SDC), 30 deg PMID:30377286
- TRR1 (thioredoxin-disulfide reductase): null, heterozygous diploid, large-scale survey PMID:17604452
- DBP8: null, heterozygous diploid, large-scale survey PMID:17604452
- PEP8: null, haploid, large-scale survey, synthetic complete medium (SDC), 30 deg PMID:30377286; null, homozygous diploid, systematic mutation set PMID:20543849
- GPR1: null, haploid, large-scale survey, synthetic complete medium (SDC), 30 deg PMID:30377286; null, homozygous diploid, classical genetics PMID:15302825; null, homozygous diploid, classical genetics PMID:15673611; 2 more
